Organism: Aspergillus nidulans FGSC A4
Source: Gene Ontology annotations
Aspect: molecular function
Evidence codes: IEA electronic annotation

Genes annotated directly (1):
- ANIA_01899 (protein hpdA): enables, IEA

Further genes annotated to more specific terms (38):
- adi1
- ANIA_00102 (nitronate monooxygenase)
- ANIA_00477 (uncharacterized protein)
- ANIA_00764 (intradiol ring-cleavage dioxygenase)
- ANIA_01301 (intradiol ring-cleavage dioxygenase)
- ANIA_01643 (carotenoid oxygenase family protein)
- ANIA_01704 (carotenoid oxygenase family protein)
- ANIA_01826 (MBL fold metallo-hydrolase)
- ANIA_01858 (indoleamine 2,3-dioxygenase)
- ANIA_02509 (indoleamine 2,3-dioxygenase)
- ANIA_03855 (NAD(P)H-dependent flavin oxidoreductase)
- ANIA_04012 (uncharacterized protein)
- ANIA_04081 (putative cysteine dioxygenase Cdo1)
- ANIA_04120 (nitronate monooxygenase)
- ANIA_04203 (intradiol ring-cleavage dioxygenase)
- ANIA_04268 (nitronate monooxygenase)
- ANIA_04532 (intradiol ring-cleavage dioxygenase)
- ANIA_04811 (NAD(P)H-dependent flavin oxidoreductase)
- ANIA_05328 (intradiol ring-cleavage dioxygenase)
- ANIA_05398 (intradiol ring-cleavage dioxygenase)
- ANIA_05854 (NAD(P)H-dependent flavin oxidoreductase)
- ANIA_05985 (inositol oxygenase)
- ANIA_06031 (nitronate monooxygenase)
- ANIA_06390 (putative homogentisate 1,2-dioxygenase)
- ANIA_06746 (DODA-type extradiol aromatic ring-opening family dioxygenase)
- ANIA_07062 (carotenoid oxygenase family protein)
- ANIA_07161 (intradiol ring-cleavage dioxygenase)
- ANIA_07946 (uncharacterized protein)
- ANIA_08566 (putative catechol dioxygenase)
- ANIA_08764 (DODA-type extradiol aromatic ring-opening family dioxygenase)
- ANIA_08801 (NAD(P)H-dependent flavin oxidoreductase)
- ANIA_08998 (intradiol ring-cleavage dioxygenase)
- ANIA_09108 (indoleamine 2,3-dioxygenase family protein)
- ANIA_09268 (intradiol ring-cleavage dioxygenase)
- ANIA_09363 (intradiol ring-cleavage dioxygenase)
- BNA1
- hmgA (homogentisate 1,2-dioxygenase hmgA)
- ppoA

GO term: oxidoreductase activity, acting on single donors with incorporation of molecular oxygen
Catalysis of an oxidation-reduction (redox) reaction in which hydrogen or electrons are transferred from one donor, and molecular oxygen is incorporated into a donor.
Identifier: GO:0016701
Parent terms: is a oxidoreductase activity
Child terms with annotated genes: oxidoreductase activity, acting on single donors with incorporation of molecular oxygen, incorporation of two atoms of oxygen (30); oxidoreductase activity, acting on single donors with incorporation of molecular oxygen, incorporation of one atom of oxygen (internal monooxygenases or internal mixed function oxidases) (8); inositol oxygenase activity (1)
